Organism: Xenopus laevis
Source: Gene Ontology annotations
Aspect: molecular function
Evidence codes: IEA electronic annotation

Genes annotated directly (2):
- XB5992703.L (uncharacterized XB5992703 L homeolog): enables, IEA
- XB5992703.S (uncharacterized XB5992703 S homeolog): enables, IEA

GO term: cholesterol 7-desaturase [NAD(P)H] activity
Catalysis of the reaction: cholesterol + H+ + NAD(P)H + O2 = 7-dehydrocholesterol + 2 H2O + NAD(P)+.
Identifier: GO:0170056
Synonyms: C-7 cholesterol dehydrogenase; cholesterol 7,8-dehydrogenase
Parent terms: is a sterol desaturase activity
